Organism: Mus musculus
Source: singleCellBase
Tissue: Gastruloids

Markers, PMID 32076263 (5):
Nkx1-2, Fgf17, Cyp26a1, Wnt3a, Fgf8

Cell type: Progenitor cells, Gastruloids
Subtypes: Tail bud containing neuromesodermal progenitors
Papers: Single-cell and spatial transcriptomics reveal somitogenesis in gastruloids
